Organism: Homo sapiens
Source: miEAA, NPInter mature

microRNAs (1):
- hsa-miR-505-3p

microRNA set: SPATA13
